Compound: L-Cysteinesulfinic acid
Species: Homo sapiens
Database: DSigDB
Evidence: ChEMBL activity

Targets (1):
- EHMT2 (euchromatic histone lysine methyltransferase 2): Potency 15848.9 nM; Potency 21192.3 nM
